Organism: Homo sapiens
Source: BloodGen3 blood transcription modules
Method: co-expression across 16 blood transcriptome conditions

Genes (45):
PDZD4, PFDN6, MED17, NOTCH2NLA, ROBO3, LOC641518, LOC652541, LOC643624, SERINC5, BEGAIN, CAMK2N1, MMAB, SOX13, NPHP4, HS.508682, HS.559008, SERAC1, LARGE1, SASH1, PDGFD, DUSP8, TYSND1, TLE2, HEMK1, FGFRL1, DNHD1,
SMIM8, CLEC11A, C1orf216, DNAH12, ACKR3, SIRAL1, PMEPA1, SIGLEC17P, HRK, STAG3L4, EPB41L2, PTPRM, AGAP1, COLQ, SLC25A45, CACNA2D2, TRIM3, VPS35L, MVD

Module: M16.50 Protein modification
Module aggregate: A4
